MYH9-related disease ORPHA:182050
Homo sapiens, Enrichr library Orphanet Augmented 2021

Set type: genes associated with a disease
Resource: http://www.orphadata.org/

Genes (101):
- BCL9L (BCL9 like)
- FLNA (filamin A)
- ELF4 (E74 like ETS transcription factor 4)
- PIEZO1 (piezo type mechanosensitive ion channel component 1 (Er blood group))
- ABCC1 (ATP binding cassette subfamily C member 1 (ABCC1 blood group))
- NBEAL2 (neurobeachin like 2)
- DNM2 (dynamin 2)
- AP2A1 (adaptor related protein complex 2 subunit alpha 1)
- EML3 (EMAP like 3)
- PLEC (plectin)
- PHRF1 (PHD and ring finger domains 1)
- FAM120A (family with sequence similarity 120 member A)
- IQGAP1 (IQ motif containing GTPase activating protein 1)
- ITPR3 (inositol 1,4,5-trisphosphate receptor type 3)
- ARHGDIA (Rho GDP dissociation inhibitor alpha)
- DHX38 (DEAH-box helicase 38)
- GAK (cyclin G associated kinase)
- CHPF2 (chondroitin polymerizing factor 2)
- PPP6R1 (protein phosphatase 6 regulatory subunit 1)
- LMF2 (lipase maturation factor 2)
- INPPL1 (inositol polyphosphate phosphatase like 1)
- MAN2B1 (mannosidase alpha class 2B member 1)
- SLC38A10 (solute carrier family 38 member 10)
- ECE1 (endothelin converting enzyme 1)
- SHKBP1 (SH3KBP1 binding protein 1)
- TRAM2 (translocation associated membrane protein 2)
- SIPA1 (signal-induced proliferation-associated 1)
- TGFB1 (transforming growth factor beta 1)
- WDR1 (WD repeat domain 1)
- PPP1R12C (protein phosphatase 1 regulatory subunit 12C)
- FURIN (furin, paired basic amino acid cleaving enzyme)
- PNPLA6 (patatin like domain 6, lysophospholipase)
- TGOLN2 (trans-golgi network protein 2)
- TLN1 (talin 1)
- DIAPH1 (diaphanous related formin 1)
- ARHGAP1 (Rho GTPase activating protein 1)
- CC2D1B (coiled-coil and C2 domain containing 1B)
- ACTN1 (actinin alpha 1)
- STK10 (serine/threonine kinase 10)
- WDR81 (WD repeat domain 81)
- ANXA11 (annexin A11)
- VASP (vasodilator stimulated phosphoprotein)
- IGF2R (insulin like growth factor 2 receptor)
- SLC9A1 (solute carrier family 9 member A1)
- GATAD2A (GATA zinc finger domain containing 2A)
- PTBP1 (polypyrimidine tract binding protein 1)
- PCNX3 (pecanex 3)
- PXN (paxillin)
- MRTFA (myocardin related transcription factor A)
- SEC16A (SEC16 homolog A, endoplasmic reticulum export factor)
- MGAT4B (alpha-1,3-mannosyl-glycoprotein 4-beta-N-acetylglucosaminyltransferase B)
- TCIRG1 (T cell immune regulator 1, ATPase H+ transporting V0 subunit a3)
- LRP10 (LDL receptor related protein 10)
- ZDHHC5 (zDHHC palmitoyltransferase 5)
- FRMD8 (FERM domain containing 8)
- ARHGEF1 (Rho guanine nucleotide exchange factor 1)
- SEPTIN9 (septin 9)
- ARAP1 (ArfGAP with RhoGAP domain, ankyrin repeat and PH domain 1)
- ESYT1 (extended synaptotagmin 1)
- GNAI2 (G protein subunit alpha i2)
- DPP9 (dipeptidyl peptidase 9)
- RRBP1 (ribosome binding protein 1)
- CNN2 (calponin 2)
- VCL (vinculin)
- GALNT10 (polypeptide N-acetylgalactosaminyltransferase 10)
- PRKCSH (PRKCSH beta subunit of glucosidase II)
- MAP3K11 (mitogen-activated protein kinase kinase kinase 11)
- EHD4 (EH domain containing 4)
- FLII (FLII actin remodeling protein)
- ZDHHC7 (zDHHC palmitoyltransferase 7)
- HELZ2 (helicase with zinc finger 2)
- MINK1 (misshapen like kinase 1)
- PACSIN2 (protein kinase C and casein kinase substrate in neurons 2)
- ARHGEF18 (Rho/Rac guanine nucleotide exchange factor 18)
- COLGALT1 (collagen beta(1-O)galactosyltransferase 1)
- PFN1 (profilin 1)
- LASP1 (LIM and SH3 protein 1)
- EHBP1L1 (EH domain binding protein 1 like 1)
- PGAP6 (post-GPI attachment to proteins 6)
- ACTN4 (actinin alpha 4)
- PRKD2 (protein kinase D2)
- TNRC18 (trinucleotide repeat containing 18)
- ABCD1 (ATP binding cassette subfamily D member 1)
- MED15 (mediator complex subunit 15)
- SBNO2 (strawberry notch homolog 2)
- EHD1 (EH domain containing 1)
- NFKB2 (nuclear factor kappa B subunit 2)
- TNIP1 (TNFAIP3 interacting protein 1)
- RPS6KA4 (ribosomal protein S6 kinase A4)
- TPM4 (tropomyosin 4)
- B4GALT1 (beta-1,4-galactosyltransferase 1)
- FHOD1 (formin homology 2 domain containing 1)
- PPP1R18 (protein phosphatase 1 regulatory subunit 18)
- ZYX (zyxin)
- WASF2 (WASP family member 2)
- MYH9 (myosin heavy chain 9)
- MYO9B (myosin IXB)
- SUPT6H (SPT6 homolog, histone chaperone and transcription elongation factor)
- UPF1 (UPF1 RNA helicase and ATPase)
- MICALL1 (MICAL like 1)
- TRIOBP (TRIO and F-actin binding protein)
